GO term: monounsaturated fatty acid biosynthetic process
Species: Homo sapiens
Database: Gene Ontology annotations
Description: The chemical reactions and pathways resulting in the formation of monounsaturated fatty acid.
Identifier: GO:1903966
Synonyms: monounsaturated fatty acid anabolism; monounsaturated fatty acid biosynthesis; monounsaturated fatty acid formation; monounsaturated fatty acid synthesis
Parent terms: is a fatty acid biosynthetic process
Aspect: biological process
Evidence codes: IBA biological aspect of ancestor

Genes annotated directly (1):
- SCD (stearoyl-CoA desaturase): involved in, IBA
